Gene list: Limb Amyotrophy
Species: Homo sapiens
Database: Enrichr library GeDiPNet 2023
Set type: genes associated with a disease
Resource: http://gedipnet.bicnirrh.res.in/

Genes (9):
- MYH7 (myosin heavy chain 7)
- GARS1 (glycyl-tRNA synthetase 1)
- HSPB1 (heat shock protein family B (small) member 1)
- ANO5 (anoctamin 5)
- ADSS1 (adenylosuccinate synthase 1)
- KIF5A (kinesin family member 5A)
- CYP7B1 (cytochrome P450 family 7 subfamily B member 1)
- NEFH (neurofilament heavy chain)
- KY (kyphoscoliosis peptidase)
